Relations of Homo sapiens MIS18A in curated interaction databases, through Pathway Commons

MIS18A interacts with ABI3 (IntAct/BioGRID) [PMID 32296183]; ACE2 (BioGRID) [PMID 37499664]; ACTR10 (IntAct/BioGRID) [PMID 28514442, 33961781]; ACTR1A (IntAct/BioGRID) [PMID 28514442]; ACTR1B (IntAct/BioGRID) [PMID 28514442]; AIMP2 (IntAct/BioGRID) [PMID 25416956, 32296183]; AMOT (BioGRID) [PMID 32296183]; ATG14 (IntAct/BioGRID) [PMID 32296183]; ATG16L1 (BioGRID) [PMID 33961781]; B2M (IntAct) [PMID 26439010]; BFSP1 (IntAct/BioGRID) [PMID 28514442, 33961781]; BICD2 (IntAct/BioGRID) [PMID 28514442, 33961781]; BRD8 (IntAct/BioGRID) [PMID 25416956]; C1orf216 (IntAct/BioGRID) [PMID 32296183]; CANX (IntAct/BioGRID) [PMID 29568061]; CAV1 (BioGRID) [PMID 33961781]; CAV3 (IntAct/BioGRID) [PMID 28514442, 33961781]; CCDC115 (IntAct/BioGRID) [PMID 32296183]; CCDC170 (IntAct/BioGRID) [PMID 28514442, 33961781]; CCL19 (BioGRID) [PMID 33961781]; CENPA (IntAct/BioGRID) [PMID 26942680, 28514442, 33961781]; CEP135 (IntAct/BioGRID) [PMID 28514442, 33961781]; CEP170 (IntAct/BioGRID) [PMID 26186194, 26638075, 28514442]; CEP170P1 (BioGRID) [PMID 33961781]; CEP83 (IntAct/BioGRID) [PMID 26638075].
MIS18A interacts with CETN2 (IntAct/BioGRID) [PMID 26638075]; CFAP184 (IntAct/BioGRID) [PMID 28514442, 33961781]; CNGA3 (IntAct/BioGRID) [PMID 32296183]; CTNNB1 (BIND) [PMID 15304487]; CUL3 (BioGRID) [PMID 35563538]; CYTH4 (BioGRID) [PMID 33961781]; DCTN2 (IntAct/BioGRID) [PMID 28514442, 33961781]; DCTN3 (IntAct/BioGRID) [PMID 28514442, 33961781]; DCTN4 (IntAct/BioGRID) [PMID 28514442, 33961781]; DCTN5 (IntAct/BioGRID) [PMID 28514442, 33961781]; DCTN6 (IntAct/BioGRID) [PMID 28514442, 33961781]; DENND4A (BIND) [PMID 14980218]; DMAP1 (IntAct/BioGRID) [PMID 32296183]; DYNLT1 (BioGRID) [PMID 26638075]; E2F4 (BIND) [PMID 15525513, 15782160]; EGLN3 (IntAct/BioGRID) [PMID 26972000]; ESR1 (BIND) [PMID 15304487, 15345050, 16009131]; FNDC11 (IntAct/BioGRID) [PMID 32296183]; FOXA1 (BIND) [PMID 16009131]; G0S2 (BioGRID) [PMID 33961781]; GCSH (IntAct/BioGRID) [PMID 32296183]; GLYCTK (IntAct/BioGRID) [PMID 32296183]; GTF2E2 (IntAct/BioGRID) [PMID 28514442, 33961781]; H3-4 (BIND) [PMID 15680324]; H4C1 (BIND) [PMID 15345777].
MIS18A interacts with H4C11 (BIND) [PMID 15345777]; H4C12 (BIND) [PMID 15345777]; H4C13 (BIND) [PMID 15345777]; H4C14 (BIND) [PMID 15345777]; H4C15 (BIND) [PMID 15345777]; H4C16 (BIND) [PMID 15345777]; H4C2 (BIND) [PMID 15345777]; H4C3 (BIND) [PMID 15345777]; H4C4 (BIND) [PMID 15345777]; H4C5 (BIND) [PMID 15345777]; H4C6 (BIND) [PMID 15345777]; H4C8 (BIND) [PMID 15345777]; H4C9 (BIND) [PMID 15345777]; HDAC2 (BioGRID) [PMID 35271311]; HEATR6 (BIND) [PMID 16009131]; HJURP (IntAct/BioGRID) [PMID 26186194, 26942680, 27270040, 28514442, 33961781]; HLA-A (IntAct) [PMID 26439010]; HOMER1 (IntAct/BioGRID) [PMID 28514442, 33961781]; IFT20 (IntAct/BioGRID) [PMID 32296183]; KAT7 (BioGRID) [PMID 27270040]; KIAA0753 (IntAct/BioGRID) [PMID 26638075]; KIF1B (IntAct) [PMID 32814053]; KLF11 (IntAct) [PMID 32814053]; MAFIP (BioGRID) [PMID 21988832]; MAPK6 (IntAct/BioGRID) [PMID 26972000].
MIS18A interacts with MBIP (IntAct/BioGRID) [PMID 25416956]; MED1 (BIND) [PMID 15989967]; MED11 (BIND) [PMID 15989967]; MED19 (BIND) [PMID 15989967]; MED21 (BIND) [PMID 15989967]; MED25 (BIND) [PMID 15989967]; MIS18BP1 (IntAct/BioGRID) [PMID 17199038, 26942680, 27270040, 28059702, 28377371, 28514442 and 1 more]; MTSS2 (BioGRID) [PMID 33961781]; MYC (BioGRID) [PMID 36424410]; NCAPH2 (IntAct/BioGRID) [PMID 28514442, 33961781]; NDEL1 (IntAct/BioGRID) [PMID 17043677, 31413325, 32296183]; NINL (IntAct/BioGRID) [PMID 26638075]; NR2C2 (BioGRID) [PMID 30463901]; NTAQ1 (IntAct/BioGRID) [PMID 32296183]; NUP58 (IntAct/BioGRID) [PMID 32296183, 32814053]; OFD1 (IntAct/BioGRID) [PMID 28514442, 33961781]; OIP5 (IntAct/BioGRID) [PMID 17199038, 21516116, 25416956, 26186194, 26921242, 26942680 and 6 more]; OSBPL6 (IntAct/BioGRID) [PMID 28514442, 33961781]; PADI4 (BIND) [PMID 15345777]; PCM1 (IntAct/BioGRID) [PMID 26638075, 28514442, 33961781]; PCNT (IntAct/BioGRID) [PMID 28514442, 33961781]; PLEKHA4 (BioGRID) [PMID 31091453]; PLK1 (IntAct/BioGRID) [PMID 32707033]; POLR2A (BIND) [PMID 15899964, 16009131]; PPP1R13B (IntAct/BioGRID) [PMID 32296183].
MIS18A interacts with PRPS1 (IntAct) [PMID 32814053]; RBBP4 (IntAct) [PMID 17199038]; RBBP7 (IntAct) [PMID 17199038]; RBL2 (BIND) [PMID 15525513]; RET (BioGRID) [PMID 26638075, 28514442, 33961781]; RMDN3 (BioGRID) [PMID 32877691]; RTP5 (IntAct/BioGRID) [PMID 32296183]; SCLT1 (IntAct/BioGRID) [PMID 26638075]; SENP5 (IntAct/BioGRID) [PMID 28514442, 33961781]; SNAP91 (BioGRID) [PMID 33961781]; SP1 (BIND) [PMID 14980218]; SPICE1 (IntAct/BioGRID) [PMID 28514442, 33961781]; STX11 (IntAct/BioGRID) [PMID 32296183]; STX17 (BioGRID) [PMID 32296183]; SYBU (IntAct/BioGRID) [PMID 28514442, 33961781]; TAF1 (BIND) [PMID 15899964]; TAPBP (IntAct) [PMID 26439010]; TAPBPL (IntAct) [PMID 26439010]; TCTE1 (IntAct) [PMID 26638075]; TEDC2 (IntAct/BioGRID) [PMID 32296183]; THAP1 (IntAct/BioGRID) [PMID 32296183]; TIPARP (BioGRID) [PMID 35439318]; TMEM150A (IntAct/BioGRID) [PMID 26186194, 28514442, 33961781]; TNFRSF1B (BioGRID) [PMID 33961781]; TP53 (BIND) [PMID 14980218].
MIS18A interacts with TSGA10IP (IntAct/BioGRID) [PMID 32296183]; TXLNA (IntAct/BioGRID) [PMID 28514442, 32296183, 33961781]; TXLNG (IntAct/BioGRID) [PMID 28514442, 33961781]; UACA (IntAct/BioGRID) [PMID 28514442, 33961781]; USP37 (BioGRID) [PMID 26299517]; USP4 (BioGRID) [PMID 33961781]; WFS1 (IntAct) [PMID 32814053]; ZNF471 (IntAct/BioGRID) [PMID 25416956, 32814053]; ZNF655 (IntAct/BioGRID) [PMID 32296183].
MIS18A is in a complex with MIS18BP1 (IntAct/CORUM) [PMID 14681455, 17199038, 25202874]; OIP5 (IntAct/CORUM) [PMID 14681455, 17199038, 25202874].